microRNA set: MIR194-2
Species: Homo sapiens
Database: miEAA, miRTarBase mature

microRNAs (1):
- hsa-miR-335-5p
